Organism: Homo sapiens
Source: miEAA, miRTarBase mature

microRNAs (17):
hsa-miR-5694, hsa-miR-766-3p, hsa-miR-5189-5p, hsa-miR-4793-3p, hsa-miR-4252, hsa-miR-612, hsa-miR-6860, hsa-miR-7703, hsa-miR-196a-3p, hsa-miR-508-5p, hsa-miR-1285-3p, hsa-miR-3187-5p, hsa-miR-6849-3p, hsa-miR-939-3p, hsa-miR-6720-5p, hsa-miR-661, hsa-miR-6512-3p

microRNA set: CYP4F3
